GO term: protein-DNA complex
Species: Arabidopsis thaliana
Database: Gene Ontology annotations
Description: A macromolecular complex containing both protein and DNA molecules.
Identifier: GO:0032993
Synonyms: DNA-protein complex
Parent terms: is a protein-containing complex
Child terms with annotated genes: telomere cap complex (4); nucleosome (62); replisome (16); DNA replication preinitiation complex (6); pre-replicative complex (2); transcription preinitiation complex (10)
Aspect: cellular component
Evidence codes: IMP mutant phenotype

Genes annotated directly (1):
- HY5 (Basic-leucine zipper (bZIP) transcription factor family protein): part of, IMP PMID:17001643

Further genes annotated to more specific terms (99):
- RPA70C (Replication factor-A protein 1-like protein)
- MEE65 (Cyclin/Brf1-like TBP-binding protein)
- ICU2 (DNA-directed DNA polymerase)
- POLD3 (DNA-directed DNA polymerase)
- AT1G09200 (Histone superfamily protein)
- HTA4 (histone H2A 4)
- HIS4 (histone H4)
- AT4G35540 (POLLEN-EXPRESSED TRANSCRIPTION FACTOR 2)
- AT1G07820 (Histone superfamily protein)
- HTB9 (Histone superfamily protein)
- AT5G10400 (Histone superfamily protein)
- TRB2 (Homeodomain-like/winged-helix DNA-binding family protein)
- RPA70D (Replication factor-A protein 1-like protein)
- ABAP1 (ARMADILLO BTB protein 1)
- TFIIB (transcription factor IIB)
- PSF1 (partner of SLD five 1)
- AT4G40040 (Histone superfamily protein)
- RAT5 (Histone superfamily protein)
- TRB3 (telomere repeat binding factor 3)
- ORC3 (origin recognition complex subunit 3)
- AT1G54240 (winged-helix DNA-binding transcription factor family protein)
- AT1G72740 (Homeodomain-like/winged-helix DNA-binding family protein)
- AT5G02570 (Histone superfamily protein)
- AT4G10680 (transcription factor IIB (TFIIB) family protein)
- AT4G40030 (Histone superfamily protein)
- AT3G09480 (Histone superfamily protein)
- AT3G45930 (Histone superfamily protein)
- SLD5 (DNA replication protein-like protein)
- MGH3 (male-gamete-specific histone H3)
- PSF2 (PSF2)
- GAMMA-H2AX (gamma histone )
- AT5G63960 (DNA polymerase delta subunit 1)
- HTB1 (Histone superfamily protein)
- AT5G10980 (Histone superfamily protein)
- AT5G59690 (Histone superfamily protein)
- AT3G10330 (Cyclin-like family protein)
- XPB1 (DNA repair helicase XPB1-like protein)
- pBRP2 (Cyclin-like family protein)
- TRB1 (telomere repeat binding factor 1)
- AT5G10390 (Histone superfamily protein)
- EMB2813 (DNA primase, large subunit family)
- AT3G53650 (Histone superfamily protein)
- AT2G28720 (Histone superfamily protein)
- HTA12 (histone H2A 12)
- AT5G65360 (Histone superfamily protein)
- HTB2 (histone B2)
- HON4 (winged-helix DNA-binding transcription factor family protein)
- AT3G53730 (Histone superfamily protein)
- POLA2 (DNA polymerase alpha 2)
- HTA6 (histone H2A 6)
- MDO1 (telomere-capping, CST complex subunit)
- AT5G08780 (winged-helix DNA-binding transcription factor family protein)
- RPA32B (Replication protein A, subunit RPA32)
- RPA70B (RPA70-kDa subunit B)
- AT1G75600 (Histone superfamily protein)
- AT1G13370 (Histone superfamily protein)
- HTR11 (histone 3 11)
- PBRP (plant-specific TFIIB-related protein)
- HTA13 (histone H2A 13)
- HTR12 (Histone superfamily protein)
- AT5G59970 (Histone superfamily protein)
- CHR1 (chromatin remodeling 1)
- RPA2 (replicon protein A2)
- AtPOT1a (Nucleic acid-binding, OB-fold-like protein)
- AT5G12910 (Histone superfamily protein)
- RPA1A (replication protein A 1A)
- CTC1 (conserved telomere maintenance component 1)
- AT1G07660 (Histone superfamily protein)
- AT1G06760 (winged-helix DNA-binding transcription factor family protein)
- XPB2 (homolog of Xeroderma pigmentosum complementation group B 2)
- AT1G08170 (Histone superfamily protein)
- HTA10 (histone H2A 10)
- AT4G19130 (Replication factor-A protein 1-like protein)
- HTA11 (histone H2A 11)
- HTA9 (histone H2A protein 9)
- H2AXA (Histone superfamily protein)
- AT2G30620 (winged-helix DNA-binding transcription factor family protein)
- AtPOT1b (Nucleic acid-binding, OB-fold-like protein)
- AT1G52950 (Nucleic acid-binding, OB-fold-like protein)
- HTA2 (histone H2A 2)
- POLD2 (DNA polymerase delta small subunit)
- HIS1-3 (histone H1-3)
- AT1G17520 (Homeodomain-like/winged-helix DNA-binding family protein)
- HTB11 (Histone superfamily protein)
- AT2G37470 (Histone superfamily protein)
- AT2G05642 (Nucleic acid-binding, OB-fold-like protein)
- POLA3 (DNA primase POLA3)
- CDC45 (cell division cycle 45)
- HON5 (high mobility group A5)
- AT3G46320 (Histone superfamily protein)
- HTA7 (histone H2A 7)
- AT3G27360 (Histone superfamily protein)
- RID3 (Transducin/WD40 repeat-like superfamily protein)
- HMGA (high mobility group A)
- HTB4 (Histone superfamily protein)
- AT1G54260 (winged-helix DNA-binding transcription factor family protein)
- AT2G45100 (Cyclin/Brf1-like TBP-binding protein)
- AT1G54230 (Winged helix-turn-helix transcription repressor DNA-binding protein)
- HTA8 (histone H2A 8)
